Organism: Homo sapiens
Source: Harmonizome dataset DepMap CRISPR Gene Dependency
Set type: cell line
Association: gene-cell line associations by sensitivity of cell line to gene knockdown
Measurement: relative cell proliferation

Genes (838):
SGMS1, RGMB, MSX2, TRIM27, CMTM8, BTD, SALL4, GZF1, ATP11A, SDCBP2, SDC2, ATE1, CRB3, CAPN15, PAPSS1, NR5A1, C22orf31, PIGQ, PDCD2L, NEO1, SP8, SLC10A7, TRIM71, LRIG3, PLCG1,
OXSR1, BLOC1S1, SKIL, CCDC134, MORF4L2, POMT1, ZNF444, USP22, ZNF17, SNX27, IFFO2, IGF2BP1, NDST1, CERT1, PIGT, PIGP, FAM170A, VASN, GATA6, PIGM, DLG1, GPAA1, SDR42E1, TJP1, B3GALT6,
RAB8A, KLF15, TMEM115, TMED7, TTC5, NDST2, JAKMIP3, SKI, SLC39A9, HS2ST1, DMAC2L, TNRC6C, RBMS1, PCYOX1, GALNT14, ATP11C, AAK1, FAM20B, MAFK, APOA5, AGPAT1, WNT7A, ANKRD28, AMIGO1, PCDHA6,
KLHL15, DCSTAMP, VEPH1, PGAP2, HCK, PRAM1, ASB2, ST3GAL5, INPP5K, FBXO22, UBFD1, MTCL2, INSR, TBX6, LAD1, GLRX2, SERP1, TNNT1, TOR1A, FOXA2, SPIN1, AGK, CAMK2B, MBD3, ATXN7L2,
SERINC1, MTMR3, CEBPA, GSTT2B, GREB1, SPSB2, EVPL, PIGA, GSG1L, PRKCI, GCM1, F11R, SYT16, FBXO40, ERI3, ANKFY1, ZBTB40, TMEM218, MEOX2, CCDC117, SLC2A11, HIC2, NOL4, VAPA, CELSR3,
B3GALT2, P4HB, PRR12, CHP1, MSANTD1, SH3BP5, NR2F2, MBNL3, WDR11, TEDDM1, PIGO, RFPL1, GIPR, ZNF728, ERICH3, HOXA13, HNF1A, OTOA, HSD3B7, SOFU1, NUMB, GPR62, GATAD2B, CCNJ, ROPN1,
ZDHHC3, KAT14, PCCB, BMP2, DERL1, SLC5A1, MNT, SLC12A9, PIGW, HDAC8, ATP10B, FGFR4, OR2J3, OR1F1, ENTPD8, CDC20B, EMID1, GPR108, PARD3, TBC1D12, ZCWPW2, TSPAN2, C3orf62, INSIG1, ELOVL1,
CGRRF1, SRD5A3, KBTBD2, PDZD11, TTC9B, LYPD6, CCNF, PIGV, FBXL19, CD86, PTPRE, TCF7L2, RAB5IF, MID1IP1, YIPF2, INSIG2, MTMR9, PPL, POLL, SMAD4, LRP3, PBRM1, MARCHF6, GABRB3, EBF2,
ARMC8, FRS2, ARL8B, SCT, RLF, SNX8, DYNLT4, LEFTY2, MICALL1, TMPRSS2, CDC42EP5, FFAR4, PPBP, HDGFL1, KIF21A, RAB11B, JADE3, MOV10, OR13H1, DNAJC13, DNAAF5, MON2, LRRC4, SURF4, TBC1D5,
SMCP, DHX57, TANC2, NUP62CL, LHFPL7, RPGRIP1L, CDRT15L2, TMEM165, AKT2, PLAGL2, SDK1, ATXN7, NRG3, SLC7A10, CLDN6, PF4V1, FCRL6, ACAD11, HOXB7, RHOU, PON2, RAB3GAP2, CCDC47, THAP3, NME6,
ITIH6, HOMER1, PJA2, GAGE12H, MSC, ZBTB10, CNPY2, KRT2, MRAS, PRRG3, AGO2, ZNF707, TLCD3B, MYO1F, VNN1, TGIF1, LGR6, CELF1, PGRMC2, RGS9BP, DNMBP, PTPN5, DPM1, SAFB2, OTOG,
EXT2, GSTCD, AOX1, RNF25, YWHAH, FAT4, PLEKHA5, RAB11A, PLA2G4A, MYSM1, TCF24, UPB1, LRRC42, SLC25A41, NPHS1, AGTPBP1, RGL1, RNF44, UBE2J2, SLC18A1, ANK2, HYAL1, LOC105375355, NKX3-1, FDFT1,
ZNF140, GATA2, KPNA5, SPNS2, CMTM4, OR2T4, RGS17, ECHS1, PARD6B, ALKBH3, FOXP4, VAV1, FAF1, ALKBH8, PIGX, UBE2K, RESF1, KCNMB2, GDF10, ARID3B, SLC44A1, WDR45B, OSBPL8, OR8B4, RSRP1,
GMCL1, DPY19L3, OR6C75, DNAJB11, BORCS8, ARHGAP28, ATP6V0E1, FAM120AOS, GOLM1, CFAP52, SS18, MS4A15, PIGU, BCL7C, H1-10, TMEM220, TFEB, EBI3, C1QTNF9B, CFAP276, CEBPB, GTPBP10, PAGR1, BMPR1A, ZBTB2,
SLC25A48, FOXP1, CLIP3, VPS39, NHERF1, RILPL2, KRTAP5-5, TPCN2, CTNNB1, SLC22A6, JPH2, MYL7, ACY1, LARP6, AFDN, CPAP, ARFGAP1, SGIP1, CD180, COL24A1, ADNP, GALNS, ARPC1B, CLCC1, NNT,
PIGY, PIP4K2B, FGD4, LRRN4, MALSU1, PPP1CC, SAR1A, GANAB, KBTBD4, CLCNKB, ZNF629, FXYD4, TECR, NDUFAF6, GTPBP3, HOPX, TIFAB, PRKCSH, CZIB, SLIT3, DRG1, CTNNA1, C5orf52, RAB3IL1, KLF3,
FAM222A, ARRB1, TPRN, ZNF749, NSUN3, EHD3, CDK5RAP3, RNASE7, STAB1, BBS10, MECR, LDLR, PLEKHG4, LAT, PFKM, EFCAB12, OXSM, HCRT, RBM5, PBX4, NUAK1, MAST4, HECTD2, COX6A2, FIMP1,
RSPO2, UBAC1, CAMSAP1, PABPC1L, EGLN2, FBXO11, SLC66A3, SLC24A3, ZSCAN22, PLSCR2, RANBP3, CDK5R1, ADGRA2, MITF, NCLN, ACSS3, CTSK, WNT8A, CFL2, FCRL2, ITGA10, NCKIPSD, SIMC1, TDRD5, RER1,
GLYAT, RASSF8, PIGS, UBE2Z, GLIS1, CDCA3, GPATCH2L, KRTCAP2, UFSP2, LRRC20, FBXL4, BRINP1, CDK13, ZNF250, KCNH2, RIPOR3, CMTM1, COG5, EFHD2, CBX3, ATP2B1, APPL1, BECN1, CRTAP, METTL5,
XBP1, FAM107A, TP53BP2, LRRC45, ZNF257, RLIM, PRM2, THUMPD1, CEP43, DCK, MRPS18C, FOXRED1, OXLD1, PIWIL3, KIAA2013, CASTOR1, TSFM, MERTK, CASR, DMAC1, SYTL5, SALL1, HNF4A, CCDC33, MRPL2,
SOS1, CNP, TOMM70, SLC30A9, DUOXA1, TLCD3A, PCBP4, B3GAT3, TRIM72, DBN1, ABCA6, CERS2, SLC38A10, GPR149, TGIF2, EXTL3, MOGS, PRR4, PTBP2, HMGN4, BAMBI, ISX, IFRD2, PXMP2, SMAD7,
COG7, HEMK1, PPP1R21, NCOA6, PLEC, SLC35B2, SEMA4C, POMGNT1, DNAJB12, RGL4, API5, REXO2, MPP3, CNTF, CEMP1, HAL, UBR1, ALDH1L1, FAM47E, PET117, IMPA2, ELMO1, QTRT2, POLR3D, PIANP,
FASTKD1, FGD3, CASD1, PCGF5, FGFBP3, NDUFV2, PRMT2IP, KDSR, SLC25A28, MMP24, ADAMTSL4, DCAF8, C1QTNF4, TMEM9, SLC33A1, TBX3, COL4A3, PDE12, GFM2, OSR1, SCAF8, NDUFC1, TRIM65, OR10Z1, PTAR1,
GABRP, PIGC, UBE2Q1, ATP13A1, MFGE8, IGF1R, NCMAP, CEP162, SERTM1, DDX28, UPF3A, ETNPPL, RAB22A, UBE2G2, SACK1G, CARS2, POLG, PRICKLE2, RABIF, GCC2, DPH2, STT3A, MAPK1, CYP4X1, EXT1,
LGALSL, MRPL40, GATAD2A, HIGD1B, IQCJ, PID1, DMPK, AMBRA1, PKNOX1, PIGH, OXCT1, SFXN2, COA3, PCDHB1, TIGIT, TCHP, IBA57, PRR14L, FRMD8, OR10H2, SLC27A1, RNF103, RD3, KANK4, IRS2,
CPD, TMEM147, BBS4, DYNC2H1, ERG28, MPZL2, TFE3, ARHGEF26, TUBB2B, MAPK1IP1L, GSTM2, GJB1, PYURF, HNRNPA3, SH3D19, PI4KB, MYLK2, STARD5, LAMA2, MRPL42, STK32C, CDV3, ZNF7, FYCO1, REG3G,
ABHD17B, GNG10, MTO1, ACOX3, NDRG4, TIMM17B, SPTB, FAM161A, NAGS, RAPSN, LINGO3, ZNF597, SH2B1, CCDC157, ACSM3, CFP, CORO2A, POLDIP3, TM9SF2, WDR93, RMND1, YTHDF2, ARMH3, NOG, B3GNT2,
SLC22A14, GATB, PHF21A, ZNF2, RHOD, HOXA5, PIM1, OR1L4, SH2D3A, REPS1, TRIP4, BMP4, KLHDC8B, DAPK2, OLFM1, KASH5, ZNF714, SEC62, TMC3, ZNF503, TMEM216, DPH6, ANKRD34B, RHCE, NDUFAF4,
MRPL11, FBXO9, IL11RA, P2RX5, DEFB113, C1orf198, ZNF485, ABCA4, SP140, TMPRSS7, PHF20, KRT83, FOXD4L5, PDIA6, AK5, RAB3IP, MRM2, MAP1S, REG3A, SLC71A2, ADCY1, HKDC1, NDUFA10, THSD4, STAG2,
CSRP2, STRIP1, GOLGA6B, FXYD7, SGSM1, CEP170B, MIPEP, MINDY1, CDC50B, TCN1, SULT1B1, BCL9L, HMGXB4, PLPP2, TRIP12, H2AC21, SLC22A8, PLEKHS1, MTG1, HSD17B12, DXO, SIDT1, TSPYL4, LPCAT3, GJA1,
CREB5, HELB, OR5AN1, DUS1L, AARSD1, FAM174C, TSEN15, CASQ1, SPTLC2, OSBPL9, OR6Y1, HMOX2, SQLE, EFHC1, ZNF432, MTMR10, NME4, ARHGEF7, SPATA2, PPIC, THOC6, ZNF780A, KAT2A, CISH, GET4,
RAVER2, FIGLA, PEX11A, PKP1, ARHGAP29, ASB16, KCTD8, EFHC2, MTRF1L, CPNE8, PTGES, FEV, TBC1D24, CLCA2, SAFB, OCLN, CCL27, DSP, MNX1, UNC79, RNF123, NCOA2, RANGRF, TM9SF4, ZNF157,
PDLIM5, SEZ6L, H3C3, GID4, UFL1, OR51A4, RETSAT, UNC5A, ZXDC, NDUFB11, ITIH3, CCNO, SERPINA1, ERI2, ERAP1, FMN1, BLCAP, NDUFAF7, GABARAP, TMEM11, ZNRF3, SNAPIN, HFM1, ANGEL2, OR2L5,
ARMC1, GRK6, CALHM4, ARHGDIA, INTS10, GCM2, KDR, PDZK1, KRTAP9-1, ADH7, RASEF, UQCR10, MMGT1

Gene set: HUH6
Link: https://depmap.org/portal/cell_line/ACH-000671
